Organism: Danio rerio
Source: Alliance of Genome Resources curated wild-type expression
Aspect: zebrafish anatomy

Genes expressed here (5):
- clcn2c (chloride voltage-gated channel 2c): (Adult, RNA in situ) PMID:26327813
- aqp1a.1 (aquaporin 1 (Colton blood group) a, tandem duplicate 1): (Larval:Protruding-mouth, RNA in situ) PMID:26287615
- nr3c1 (nuclear receptor subfamily 3, group C, member 1 (glucocorticoid receptor)): (Adult, RNA in situ) PMID:24205060
- fxyd11 (FXYD domain containing ion transport regulator 11): (Adult, immunohistochemistry) PMID:21423371
- tfe3b (transcription factor binding to IGHM enhancer 3b): (Larval:Protruding-mouth, RNA in situ) PMID:21932325

Structure: gill ionocyte
Ionocyte located in the gills.
Identifier: ZFA:0005324
Parent terms: is a ionocyte; part of gill
